Organism: Homo sapiens
Source: Probes & Drugs

Targets (8):
- BRAF (B-Raf proto-oncogene, serine/threonine kinase): biochemical pActivity 8.1
- RAF1 (Raf-1 proto-oncogene, serine/threonine kinase): biochemical pActivity 7.64
- MAPK12 (mitogen-activated protein kinase 12): biochemical pActivity 6.85
- MAPK13 (mitogen-activated protein kinase 13): biochemical pActivity 6.85
- MAPK11 (mitogen-activated protein kinase 11): biochemical pActivity 6.85
- BRDT (bromodomain testis associated): biochemical pActivity 5.24
- BUB1 (BUB1 mitotic checkpoint serine/threonine kinase): inhibitor; biochemical pActivity 5.6
- MAPK14 (mitogen-activated protein kinase 14): biochemical pActivity 6.85

Compound: SB-610251-B
